SLC2A3 (Homo sapiens): relations recorded in MSigDB transcription factor motif sets

SLC2A3 has its expression controlled by CBFA2T2; CBFA2T3; ETV4; RUNX1.